Transcription factor: ZNF766 (zinc finger protein 766)
Species: Homo sapiens
Database: ChEA3 tissue library, breast
Content: genes co-expressed with the factor in samples of this tissue

Co-expressed genes (300):
CA5A, C5AR2, RPS6KA5, ZNF793, ZNF383, ZNF850, ZNF8, ZNF283, METTL2B, GPR82, SLC35E3, LRRC57, CHST12, MTO1, ZNF396, MORN3, ZNF554, RP11-2I17.1, PLCXD1, ZNF665, GEMIN6, ZNF674, CHST6, TMEM116, SAG,
NANOG, EFCAB11, ZNF765, ZBTB3, ZNF445, GABPB2, DRAXIN, RNF125, RP11-111M22.2, OLA1P3, CTD-2521M24.4, ZNF891, MPLKIP, PPP5D1P, RASGRP3, ZFP14, HINFP, C2orf81, HYKK, DNAL1, ZNF556, ZNF506, ZKSCAN3, NMNAT1, ZNF713,
ZNF430, TYW5, ACBD7, CACNG8, SLC25A16, PDE4C, HELB, TMEM192, RP11-169L17.3, GTF2IRD2, ABRAXAS1, AP4S1, CYB5R5, ZNF829, PAAF1, IDO2, AC156455.2, MCF2L2, TCF23, CNR2, MTFMT, CCDC27, SCAI, ABHD18, WDR31,
C2orf92, DDX25, KIR3DX1, NKAP, BNIP3P28, RAD51D, AGBL4, CLNK, ZNF844, CFAP92, ZNF716, RP11-307A17.2, CSPG4P12, UQCRHL, SLC26A8, IGHVII-30-43, HAP1, MITD1, SCAND2P, DACT3, IZUMO1, LRTOMT, OR7D2, SPRYD4, MAPKAPK5,
FCAR, PIGP, DFFB, ZBTB25, THAP6, LYRM4, XPNPEP3, SMIM31, AC111200.2, ZNF726, TMEM236, ZIM3, DAPK2, RP11-231P20.2, RASEF, TMEM266, SLC4A5, YIPF4, CCL16, ARL11, ATP6V0A2, GOLGA6L22, AC016712.1, AC008132.13, RILPL2,
ZNF774, ATP1A4, MS4A10, ZDHHC24, GPALPP1, C17orf75, TBC1D8B, AC110926.4, CHRNA7, ZNF321P, SLC36A2, NPFFR1, RILPL1, KCTD19, LRIG2, ZSCAN2, RP11-339B9.1, ZNF347, CRPPA, C4orf36, PRND, SLC16A10, FAM153B, SCN3B, CYP3A5,
LRCH3, CCDC30, MTCO1P25, ASB18, ZNF154, CRX, FBXO48, GALR1, RP11-455G16.1, ZNF568, ZBTB8A, KLRD1, ASB3, RSPH10B2, CYSLTR1, ZNF70, SULT1B1, TOGARAM2, CREG2, SLC7A14, CFAP221, ORAI2, KCNG4, ACOT11, ZNF90P3,
CCDC125, AGO3, ZNF483, NOS1, MANSC1, KLHL33, IFT22, DHODH, CRYBB2P1, KPNA5, TLCD3B, DPY19L2P2, BCL2L14, SLC27A5, VSIG1, CASP16P, SIRT5, OPA3, ZNF714, NME6, RP11-10O17.1, KIF6, MPV17L, SLC5A5, DNAI4,
LRRC74B, TPTE2P2, SEC14L6, ZNF562, STMND1, CA5B, RP11-617J18.1, LRRC2, NLRP12, FGF13, NOL9, PATE4, FBXO36, XKR4, FTO, MORC4, TSPAN10, FAAP24, ZNF345, MRPS17P1, AICDA, ZNF549, GTF2IP7, SLC6A20, SLC24A4,
EYS, PCDHGA6, ZNF431, CCDC122, HAUS3, CATSPERG, DCDC1, RP5-1000K24.2, ABHD1, HYPK, GSG1, ZNF419, TCEANC2, LRRC36, TVP23C, ZNF677, ASTN2, TMEM212, ZNF566, PSPN, TERB1, ALG14, NIBAN3, ZNF429, CNKSR3,
TBC1D32, RP11-308D16.2, TRMT9B, SMAD2, SNX29P2, RP11-586D19.1, LYRM7, CACNB4, LINC02210, NPHP1, ATXN3, VWA5B1, RP11-1016B18.1, ZNF619, FRK, ST3GAL2, PKD1L2, ALG11, XKR9, MIPOL1, RP11-570L14.1, RP5-859M6.1, WTIP, RP11-804M7.1, AGBL1,
RP11-15G8.1, FRRS1L, CCNB3P1, SLC14A2, CTD-2245F17.3, KRT42P, RDH13, ZNF546, RP11-266I3.1, MED9, MEIOC, TSLIG3C, ODF2L, SLFN12L, DRC8, DDX50P1, CCDC158, RSPH3, CCDC127, LAIR1, UEVLD, HIF3A, PRXL2C, FAM135B, TRIM73
